Gene signatures from one study
Organism: Homo sapiens
Source: MSigDB 2026.2.Hs, chemical and genetic perturbations
Publication: Coates PJ et al., PMID 18199539

In addition to the directly mutagenic effects of energy deposition in DNA, ionizing radiation is associated with a variety of untargeted and delayed effects that result in ongoing bone marrow damage. Delayed effects are genotype dependent with CBA/Ca mice, but not C57BL/6 mice, susceptible to the induction of damage and also radiation-induced acute myeloid leukemia. Because macrophages are a potential source of ongoing damaging signals, we have determined their gene expression profiles and we show that bone marrow-derived macrophages show widely different intrinsic expression patterns. The profiles classify macrophages derived from CBA/Ca mice as M1-like (pro-inflammatory) and those from C57BL/6 mice as M2-like (anti-inflammatory); measurements of NOS2 and arginase activity in normal bone marrow macrophages confirm these findings. After irradiation in vivo, but not in vitro, C57BL/6 macrophages show a reduction in NOS2 and an increase in arginase activities, indicating a further M2 response, whereas CBA/Ca macrophages retain an M1 phenotype. Activation of specific signal transducer and activator of transcription signaling pathways in irradiated hemopoietic tissues supports these observations. The data indicate that macrophage activation is not a direct effect of radiation but a tissue response, secondary to the initial radiation exposure, and have important implications for understanding genotype-dependent responses and the mechanisms of the hemotoxic and leukemogenic consequences of radiation exposure.

COATES_MACROPHAGE_M1_VS_M2_DN
Down-regulated genes distinguishing between M1 (pro-inflammatory) and M2 (anti-inflammatory) macrophage subtypes. Source: Table 1S: fold change < -2. Study organism: Mus musculus.
83 genes: ADAM8, AHNAK2, AK4, AKR1E2, ALDOC, ANG, ANKRD37, ARG1, ARSK, ATG4D, ATP6V0D2, BNIP3, BST1, C1QB, C1QC, C1QTNF12, C5orf34, CBLB, CD24, CD300C, CD300LD, CD5L, CHIA, COL20A1, CRIPT, CTSK, CYTIP, EFHD2, EGLN3, ERO1A, F10, F7, FAM177A1, FAM199X, FAM241A, FBLIM1, FLRT2, GASK1B, GDF15, GPRC5B, HILPDA, HLA-B, HS6ST1, HSPA1A, HSPA1B, IGF2R, IGHM, IL18BP, ITGB3, LBP, LIN7C, LRRC27, MCOLN3, MFGE8, MGST2, MYO1F, NME5, PADI4, PDXDC1, PINK1, PKDCC, PPP1R3E, PRDX2, PROCR, PTGER2, QRICH1, RGCC, RIMBP2, RPGRIP1, RRAS2, SCD, SH2B2, SLC2A1, SNHG6, SOAT1, THBS1, TJP2, TLR1, TMEM267, TULP4, UCHL1, VEGFA, XDH

COATES_MACROPHAGE_M1_VS_M2_UP
Up-regulated genes distinguishing between M1 (pro-inflammatory) and M2 (anti-inflammatory) macrophage subtypes. Source: Table 1S: fold change > 2. Study organism: Mus musculus.
86 genes: ABCA9, ABHD1, ACSS1, ACYP2, ADA, AIF1, ALAD, ARFGEF3, ARSB, ASPNAT, ATP6V0E2, AXL, BCKDHB, BLOC1S6, CADM1, CAP1, CAPN5, CBX6, CD59, CFH, CLBA1, CNRIP1, COLEC12, COMT, CRIM1, CXCL14, CXCR4, DST, DYNLT1, EMC1, ENO2, FAM124A, FAM135A, FGD2, FILIP1L, GALNT11, GATM, GDA, GJA1, GLO1, GNB4, HAUS2, HDDC3, HLA-DQA2, HMGN3, KCNJ10, LAMA3, LCORL, LYPLAL1, MAF, MALAT1, MARCKSL1, MARCO, MSR1, OGFRL1, P2RY13, PIANP, PIK3AP1, PLAAT3, PLBD1, PLXDC2, PPP2R5C, PTGER3, RAB10, RAPSN, RASAL2, RCBTB2, RCN1, RFX3, RPL14, SFI1, SLC35A1, SLC40A1, SLC7A7, SLCO2B1, SNX6, SRD5A3, TGFBI, TIFAB, TM7SF3, TOR3A, TTC3, TUBB2B, TXNIP, USE1, ZNF678
